intestinal epithelial cell differentiation (GO:0060575)
Drosophila melanogaster, FlyEnrichr library GO Biological Process GeneRIF

Set type: genes linked to the term through PubMed papers that mention both

Genes (14):
- Atg16 (Autophagy-related 16)
- CG12744 (uncharacterized protein)
- Dad (Daughters against dpp)
- dpp (decapentaplegic)
- fkh (fork head)
- GATAe (GATAe)
- Jarid2 (Jumonji, AT rich interactive domain 2)
- park (parkin)
- Pink1 (PTEN-induced putative kinase 1)
- piwi (P-element induced wimpy testis)
- robo1 (roundabout 1)
- sli (slit)
- Tnks (tankyrase)
- Ubx (Ultrabithorax)
